Organism: Homo sapiens
Source: Harmonizome dataset GeneRIF Biological Term Annotations
Set type: biological term
Association: gene-biological term associations from literature-supported statements describing functions of genes
Measurement: association by literature curation

Genes (14):
- ABCC1 (ATP binding cassette subfamily C member 1 (ABCC1 blood group))
- AHNAK (AHNAK nucleoprotein)
- ANXA2 (annexin A2)
- BDNF (brain derived neurotrophic factor)
- EGF (epidermal growth factor)
- EXOSC6 (exosome component 6)
- GSTA1 (glutathione S-transferase alpha 1)
- GSTP1 (glutathione S-transferase pi 1)
- HTR1B (5-hydroxytryptamine receptor 1B)
- IFNG (interferon gamma)
- KCNK3 (potassium two pore domain channel subfamily K member 3)
- MAP3K5 (mitogen-activated protein kinase kinase kinase 5)
- S100A10 (S100 calcium binding protein A10)
- SRC (SRC proto-oncogene, non-receptor tyrosine kinase)

Gene list: p11
